Abnormality Of Abdomen Morphology
Homo sapiens, Harmonizome dataset DisGeNET Gene-Disease Associations

Link: https://www.disgenet.org/browser/0/1/0/C4020869
Set type: disease
Association: gene-disease associations curated from genetic association studies
Measurement: genetic association by data aggregation from genome-wide association and other genetic association studies

Genes (17):
- POR (cytochrome p450 oxidoreductase)
- TTC7A (tetratricopeptide repeat domain 7A)
- MCOLN1 (mucolipin TRP cation channel 1)
- MUSK (muscle associated receptor tyrosine kinase)
- IFNGR1 (interferon gamma receptor 1)
- ABCA12 (ATP binding cassette subfamily A member 12)
- RPSA (ribosomal protein SA)
- MSH6 (mutS homolog 6)
- RPGRIP1L (RPGRIP1 like)
- GSN (gelsolin)
- MSH2 (mutS homolog 2)
- CC2D2A (coiled-coil and C2 domain containing 2A)
- MLH1 (mutL homolog 1)
- MED12L (mediator complex subunit 12L)
- PMS2 (PMS1 homolog 2, mismatch repair system component)
- SLC34A3 (solute carrier family 34 member 3)
- TMEM67 (transmembrane protein 67)
